# urethritis

Organism: Mus musculus
Source: Mouse Genome Informatics, Mammalian Phenotype annotations of single-gene genotypes

local accumulation of fluid, plasma proteins, and leukocytes in the urethra, usually caused by an infection

Genes whose perturbation gives this phenotype (2):
- Gata5 (GATA binding protein 5): Gata5<tm1Eno>/Gata5<tm1Eno> PMID:10866681
- Gstk1 (glutathione S-transferase kappa 1): Gstk1<tm1Pgb>/Gstk1<tm1Pgb> PMID:21826057

Identifier: MP:0011763
Synonyms: urethra inflammation; urethral inflammation
Parent terms: is a renal/urinary system inflammation
